arthritis
Saccharomyces cerevisiae S288C, Alliance of Genome Resources disease annotations

A bone inflammation disease that involves a response to irritation or injury, characterized by joint pain, swelling, stiffness located in joint.

Identifier: DOID:848
Synonyms: arthritides; inflammatory disorder of joint; polyarthritis
Parent terms: is a bone inflammation disease; is a arthropathy
Child terms with annotated genes: autoimmune interstitial lung, joint, and kidney disease (1); gout (4); rheumatic fever (4); ankylosing spondylitis (5); rheumatoid arthritis (29); septic arthritis (2); osteoarthritis (29); psoriatic arthritis (1)
Evidence codes: IEA electronic annotation

Associated genes (20):
- URA1 (dihydroorotate dehydrogenase): implicated via orthology, IEA based on Dhodh (Rno)
- ADE17 (bifunctional phosphoribosylaminoimidazolecarboxamide formyltransferase/IMP cyclohydrolase ADE17): implicated via orthology, IEA based on Atic (Rno)
- BNA3 (kynurenine--oxoglutarate transaminase): implicated via orthology, IEA based on Kyat1 (Rno)
- HSP60 (chaperone ATPase HSP60): implicated via orthology, IEA based on Hspd1 (Rno)
- PTP1 (tyrosine protein phosphatase PTP1): marker via orthology, IEA based on Ptpn22 (Rno)
- SAH1 (adenosylhomocysteinase): implicated via orthology, IEA based on Ahcy (Rno)
- ABF2 (DNA-binding protein ABF2): marker via orthology, IEA based on Hmgb1 (Rno)
- BPT1 (ATP-binding cassette bilirubin transporter BPT1): marker via orthology, IEA based on Abcc6 (Rno)
- TOR2 (phosphatidylinositol kinase-related protein kinase TOR2): marker via orthology, IEA based on Mtor (Rno)
- ADO1 (adenosine kinase): implicated via orthology, IEA based on Adk (Rno)
- YCF1 (ATP-binding cassette glutathione S-conjugate transporter YCF1): marker via orthology, IEA based on Abcc6 (Rno)
- ADP1 (putative ATP-dependent permease ADP1): marker via orthology, IEA based on Abcg2 (Rno)
- CTS2 (putative chitinase): marker via orthology, IEA based on Chit1 (Rno)
- ADE16 (bifunctional phosphoribosylaminoimidazolecarboxamide formyltransferase/IMP cyclohydrolase ADE16): implicated via orthology, IEA based on Atic (Rno)
- PGI1 (glucose-6-phosphate isomerase): implicated via orthology, IEA based on GPI (Hsa)
- SBA1 (Hsp90 cochaperone SBA1): marker via orthology, IEA based on Ptges3 (Rno)
- SCH9 (serine/threonine protein kinase SCH9): implicated via orthology, IEA based on Akt1 (Rno)
- PRE3 (proteasome core particle subunit beta 1): implicated via orthology, IEA based on PSMB9 (Hsa)
- HEM13 (coproporphyrinogen oxidase): marker via orthology, IEA based on Cpox (Rno)
- TOR1 (phosphatidylinositol kinase-related protein kinase TOR1): marker via orthology, IEA based on Mtor (Rno)

Further genes annotated to more specific terms (61):
MLC1 SMF1 JHD2 SNT1 TDH1 SSE1 VPS30 CTH1 TDH2 ECO1 FMP30 HAM1 BEM1 SOD2 TIS11 HMX1 SSA4 TDH3 MET13 PRS2 CDC21 SSA1 CCC2 KAR2 HRD1
GCN5 MET12 SMF2 HSP82 KSS1 DGA1 SSE2 GTT2 TEF2 RPS6A SSA2 PRS3 SMF3 RPS6B NOP13 PRS4 ACT1 SSC1 BCK1 NSR1 RGD2 HSC82 NHP6A ECM5 ECM10
YPR003C COP1 NPP2 IRE1 TEF1 GLR1 YVC1 NPP1 ATG8 FUS3 SSA3
